# GSK843

Organism: Homo sapiens
Source: Probes & Drugs

Targets (7):
- NLK (nemo like kinase): inhibitor; biochemical pActivity 6.78
- RIPK1 (receptor interacting serine/threonine kinase 1): biochemical pActivity 8.13
- RIPK2 (receptor interacting serine/threonine kinase 2): inhibitor; biochemical pActivity 7.81
- RIPK3 (receptor interacting serine/threonine kinase 3): inhibitor; biochemical pActivity 5.85
- STK16 (serine/threonine kinase 16): inhibitor; biochemical pActivity 5.76
- TESK2 (testis associated actin remodelling kinase 2): inhibitor; biochemical pActivity 5.84
- TGFBR2 (transforming growth factor beta receptor 2): inhibitor; biochemical pActivity 6.21
